GOBP_RESPONSE_TO_MAGNESIUM_ION
Homo sapiens, MSigDB 2026.2.Hs, GO biological process

response to magnesium ion

Exact source: GO:0032026

Members (19):
- SLFN14 (schlafen family member 14)
- KCNIP3 (potassium voltage-gated channel interacting protein 3)
- MDM2 (MDM2 proto-oncogene)
- FBP1 (fructose-bisphosphatase 1)
- SLC41A1 (solute carrier family 41 member 1)
- ENTPD6 (ectonucleoside triphosphate diphosphohydrolase 6)
- ABCC6 (ATP binding cassette subfamily C member 6)
- CCND1 (cyclin D1)
- KCNC2 (potassium voltage-gated channel subfamily C member 2)
- RYR2 (ryanodine receptor 2)
- ANK3 (ankyrin 3)
- CNGA3 (cyclic nucleotide gated channel subunit alpha 3)
- SNCA (synuclein alpha)
- RYR3 (ryanodine receptor 3)
- FGF23 (fibroblast growth factor 23)
- BMP6 (bone morphogenetic protein 6)
- KCNA1 (potassium voltage-gated channel subfamily A member 1)
- THBS1 (thrombospondin 1)
- SLC34A1 (solute carrier family 34 member 1)
